Aggregatibacter actinomycetemcomitans D11S-1: curated Gene Ontology annotations
Source: UniProt-GOA
Evidence codes: ISS sequence or structural similarity

periplasmic space (cellular component, GO:0042597)
- aphA (Class B acid phosphatase): located in, ISS
